Set: Sturge-Weber syndrome
Species: Homo sapiens
Database: Enrichr library Rare Diseases AutoRIF ARCHS4 Predictions
Set type: genes associated with a disease
Resource: https://amp.pharm.mssm.edu/geneshot/

Genes (200):
A2M, ABL1, ACO1, ACSM5, ADAM9, ADGRA2, ADH1B, ADIPOR2, AGT, ALB, ALDH4A1, AMBP, ANO6, AOX1, APLP2, APOA5, APOC1, APOC4-APOC2, APOH, APP, ARHGAP35, ARHGEF10L, ARHGEF11, ARHGEF17, ASGR2,
ATN1, ATRN, BCL2L2, BOK, BPNT2, C1R, C1S, C2, C3, C4A, C4B, C6orf89, C8A, CD81, CDC42BPB, CDC42EP1, CDC50A, CERS2, CFB, CFH, CFI, CHPF, CLIC4, CNOT12, COL16A1,
COL18A1, COPG1, CPB2, CTIF, CTNNA1, CTNND1, CYFIP1, DAB2IP, DDR2, DOCK1, EFEMP2, EHD2, EMILIN1, EPAS1, EPB41L2, EPHX1, EVC, F11, F7, FAM168B, FAM20C, FBN1, FGA, FGB, FGG,
FGL1, FKBP10, FKBP9, FN1, FNDC3B, FSTL1, FTCD, GANAB, GJB1, GLUD1, GNS, GPR107, H6PD, HDLBP, HEG1, HPN, HPR, HPX, HTRA1, IGFBP4, IL6ST, INF2, ITGAV, ITGB5, ITIH1,
ITIH2, ITIH3, JCAD, KDELR2, KIF1C, LAMB1, LAMB2, LAMC1, LAMP1, LRP1, LRP5, LSS, LTBP2, MAP4, MAT1A, MGAT4B, MINK1, MMP14, MPRIP, MRC2, MST1, MTSS2, MXRA8, MYO1B, MYO1C,
NAGLU, NDST1, NFE2L1, NFIX, NID1, NOMO1, NOMO2, NOP9, NUCB1, OAF, ORM1, ORM2, OSMR, P4HB, PAH, PARVA, PC, PLEKHM2, PLG, PLOD1, PLXNB2, PLXND1, PROC, PRODH2, PTPRK,
PTPRM, PXDC1, RAB11FIP5, RRBP1, RUSF1, SASH1, SCARB2, SDC2, SDF4, SEC16B, SEC61A1, SELENON, SERPIND1, SERPINF1, SERPINF2, SERPING1, SH3PXD2A, SH3PXD2B, SLC12A4, SLC22A7, SLC38A3, SLC39A14, SLC39A7, SLC4A2, SNX33,
SNX9, SORT1, SPTAN1, SPTBN1, SUPT6H, SURF4, TAOK2, TBC1D9B, TF, TIMP2, TJP2, TM9SF4, TMBIM1, TMEM63B, TNS2, TNS3, TPM4, TRAM2, TRIO, TSPAN9, UBR4, VTN, ZC3H7B, ZCCHC24, ZDHHC5
